microRNA set: AAGCCCA
Species: Mus musculus
Database: miEAA, miRBase Seed family mature

microRNAs (1):
- mmu-miR-129b-3p
